Organism: Rattus norvegicus
Source: Alliance of Genome Resources disease annotations
Evidence codes: IEA electronic annotation

Associated genes (3):
- LOC120103497 (general transcription factor IIH subunit 5-like): implicated via orthology, IEA based on gtf-2H5 (Cel)
- Gtf2h5 (general transcription factor IIH subunit 5): implicated via orthology, IEA based on gtf-2H5 (Cel)
- Ercc3 (ERCC excision repair 3, TFIIH core complex helicase subunit): implicated via orthology, IEA based on ERCC3 (Hsa)

Further genes annotated to more specific terms (11):
Aars1, Cldn10, Ercc2, Gtf2e2, Mars1, Mplkip, Rnf113a1, Rnf113a2, Tars1, Tars2, Tars3

Disease: trichothiodystrophy
A syndrome characterized by sparse, brittle, sulfur-deficient hair that is easily broken and in more severe cases delayed development, significant intellectual disability, and recurrent infections.
Identifier: DOID:0111866
Synonyms: ichthyosiform erythroderma with hair abnormality and mental and growth retardation; PIBIDS Syndrome; Pollitt syndrome; Trichothiodystrophies; trichothiodystrophy syndrome; trichothiodystrophy syndromes
Parent terms: is a syndrome; is a Skin Abnormalities; is a Genetic Skin Diseases; is a Multiple Abnormalities
Child terms with annotated genes: HELIX syndrome (1); nonphotosensitive trichothiodystrophy (9); photosensitive trichothiodystrophy (4)
